Organism: Homo sapiens
Source: Enrichr library Virus-Host PPI P-HIPSTer 2020
Set type: human proteins that interact, or are predicted to interact, with a virus or viral protein
Resource: http://phipster.org/

Genes (32):
- APP (amyloid beta precursor protein)
- BRCA1 (BRCA1 DNA repair associated)
- CD55 (CD55 molecule (Cromer blood group))
- CD8A (CD8 subunit alpha)
- CFH (complement factor H)
- CFHR1 (complement factor H related 1)
- CFHR2 (complement factor H related 2)
- CFHR4 (complement factor H related 4)
- CFHR5 (complement factor H related 5)
- CSMD1 (CUB and Sushi multiple domains 1)
- CSMD2 (CUB and Sushi multiple domains 2)
- CSNK2A1 (casein kinase 2 alpha 1)
- EP300 (EP300 lysine acetyltransferase)
- FBLN7 (fibulin 7)
- FN1 (fibronectin 1)
- GRB2 (growth factor receptor bound protein 2)
- ICAM1 (intercellular adhesion molecule 1)
- NPM1 (nucleophosmin 1)
- SELP (selectin P)
- SRC (SRC proto-oncogene, non-receptor tyrosine kinase)
- SRPX (sushi repeat containing protein X-linked)
- STAT1 (signal transducer and activator of transcription 1)
- STAT3 (signal transducer and activator of transcription 3)
- SVEP1 (sushi, von Willebrand factor type A, EGF and pentraxin domain containing 1)
- VCAM1 (vascular cell adhesion molecule 1)
- VSTM2B (V-set and transmembrane domain containing 2B)
- YWHAB (tyrosine 3-monooxygenase/tryptophan 5-monooxygenase activation protein beta)
- YWHAE (tyrosine 3-monooxygenase/tryptophan 5-monooxygenase activation protein epsilon)
- YWHAG (tyrosine 3-monooxygenase/tryptophan 5-monooxygenase activation protein gamma)
- YWHAH (tyrosine 3-monooxygenase/tryptophan 5-monooxygenase activation protein eta)
- YWHAQ (tyrosine 3-monooxygenase/tryptophan 5-monooxygenase activation protein theta)
- YWHAZ (tyrosine 3-monooxygenase/tryptophan 5-monooxygenase activation protein zeta)

Gene set: Human rhinovirus A49 1C
